# LACOSAMIDE

Organism: Homo sapiens
Source: Harmonizome dataset DGIdb Drug Targets 2026
Set type: drug
Association: protein-drug associations by data aggregation and curation
Measurement: association by data aggregation

Genes (13):
DPYSL2, ABCC2, SCN11A, SCN9A, SCN7A, SCN3A, SCN2A, SCN4A, SCN8A, SCN1A, SCN10A, CYP2C19, SCN5A

Link: https://dgidb.org/results?searchType=drug&searchTerms=LACOSAMIDE
